Relations of Homo sapiens OVGP1 in curated interaction databases, through Pathway Commons

OVGP1 interacts with AKAP10 (BioGRID) [PMID 33961781]; ASL (BioGRID) [PMID 21988832]; DDX39A (BioGRID) [PMID 32393512]; MYH9 (HPRD) [PMID 16567366]; PEX6 (BioGRID) [PMID 33961781]; RASA4 (IntAct/HPRD) [PMID 16169070]; STATH (HPRD) [PMID 10728974].